adenine phosphoribosyltransferase activity
Bos taurus, Gene Ontology annotations

Catalysis of the reaction: AMP + diphosphate = adenine + 5-phospho-alpha-D-ribose 1-diphosphate.

Identifier: GO:0003999
Parent terms: is a purine phosphoribosyltransferase activity
Aspect: molecular function
Evidence codes: IBA biological aspect of ancestor; IEA electronic annotation; ISS sequence or structural similarity

Genes annotated directly (1):
- APRT (adenine phosphoribosyltransferase): enables, IEA; ISS; IBA
